Organism: Homo sapiens
Source: Harmonizome dataset TargetScan Predicted Conserved microRNA Targets
Set type: microRNA
Association: target gene-microRNA associations predicted using conserved miRNA seed sequences
Measurement: association by computational motif search

Genes (106):
- RPS6KC1 (ribosomal protein S6 kinase C1)
- ACBD5 (acyl-CoA binding domain containing 5)
- PDE7A (phosphodiesterase 7A)
- MATN1 (matrilin 1)
- POC1B (POC1 centriolar protein B)
- HMGCR (3-hydroxy-3-methylglutaryl-CoA reductase)
- DSTYK (dual serine/threonine and tyrosine protein kinase)
- GPAM (glycerol-3-phosphate acyltransferase, mitochondrial)
- MMP20 (matrix metallopeptidase 20)
- ATXN3 (ataxin 3)
- RHOG (ras homolog family member G)
- ITPR1 (inositol 1,4,5-trisphosphate receptor type 1)
- FNBP1L (formin binding protein 1 like)
- FHIP2A (FHF complex subunit HOOK interacting protein 2A)
- TMEM50A (transmembrane protein 50A)
- CPSF7 (cleavage and polyadenylation specific factor 7)
- KALRN (kalirin RhoGEF kinase)
- RETREG1 (reticulophagy regulator 1)
- GDAP2 (ganglioside induced differentiation associated protein 2)
- CNTNAP3B (contactin associated protein family member 3B)
- FLRT1 (fibronectin leucine rich transmembrane protein 1)
- NR3C2 (nuclear receptor subfamily 3 group C member 2)
- PLEKHH1 (pleckstrin homology, MyTH4 and FERM domain containing H1)
- HNRNPU (heterogeneous nuclear ribonucleoprotein U)
- TSPAN2 (tetraspanin 2)
- SNX13 (sorting nexin 13)
- GLO1 (glyoxalase I)
- ZSWIM6 (zinc finger SWIM-type containing 6)
- CLASP2 (cytoplasmic linker associated protein 2)
- KIF21A (kinesin family member 21A)
- SYNC (syncoilin, intermediate filament protein)
- SOWAHD (sosondowah ankyrin repeat domain family member D)
- PPP3CA (protein phosphatase 3 catalytic subunit alpha)
- RBMX (RNA binding motif protein X-linked)
- RPAP3 (RNA polymerase II associated protein 3)
- CS (citrate synthase)
- HMGB1 (high mobility group box 1)
- PAXBP1 (PAX3 and PAX7 binding protein 1)
- ADAMTS1 (ADAM metallopeptidase with thrombospondin type 1 motif 1)
- MICOS10 (mitochondrial contact site and cristae organizing system subunit 10)
- ISL1 (ISL LIM homeobox 1)
- POU2F1 (POU class 2 homeobox 1)
- KIF5C (kinesin family member 5C)
- PCDH12 (protocadherin 12)
- PPP1R1A (protein phosphatase 1 regulatory inhibitor subunit 1A)
- CELF6 (CUGBP Elav-like family member 6)
- LRATD2 (LRAT domain containing 2)
- FOXF1 (forkhead box F1)
- BEND3 (BEN domain containing 3)
- IPO7 (importin 7)
- ZNRF3 (zinc and ring finger 3)
- FBXL20 (F-box and leucine rich repeat protein 20)
- PAPOLB (poly(A) polymerase beta)
- CASZ1 (castor zinc finger 1)
- CAPRIN1 (cell cycle associated protein 1)
- ARNT (aryl hydrocarbon receptor nuclear translocator)
- HDAC4 (histone deacetylase 4)
- BAALC (BAALC binder of MAP3K1 and KLF4)
- ZDHHC21 (zDHHC palmitoyltransferase 21)
- HYCC2 (hyccin PI4KA lipid kinase complex subunit 2)
- RIMKLA (ribosomal modification protein rimK like family member A)
- NDC1 (NDC1 transmembrane nucleoporin)
- ETF1 (eukaryotic translation termination factor 1)
- EIF4A2 (eukaryotic translation initiation factor 4A2)
- SULF1 (sulfatase 1)
- NKX2-1 (NK2 homeobox 1)
- DLGAP2 (DLG associated protein 2)
- FIGN (fidgetin, microtubule severing factor)
- AEBP2 (AE binding protein 2)
- NPAS3 (neuronal PAS domain protein 3)
- ZNF200 (zinc finger protein 200)
- CTSK (cathepsin K)
- HTR2C (5-hydroxytryptamine receptor 2C)
- NEBL (nebulette)
- PDE10A (phosphodiesterase 10A)
- KLF6 (KLF transcription factor 6)
- STIMATE (STIM activating enhancer)
- CHIC1 (cysteine rich hydrophobic domain 1)
- SRSF1 (serine and arginine rich splicing factor 1)
- PDE7B (phosphodiesterase 7B)
- PSEN1 (presenilin 1)
- IKZF4 (IKAROS family zinc finger 4)
- HS6ST3 (heparan sulfate 6-O-sulfotransferase 3)
- SEMA3G (semaphorin 3G)
- GIGYF2 (GRB10 interacting GYF protein 2)
- FGD5 (FYVE, RhoGEF and PH domain containing 5)
- ZFHX4 (zinc finger homeobox 4)
- INO80D (INO80 complex subunit D)
- B3GALNT2 (beta-1,3-N-acetylgalactosaminyltransferase 2)
- ALG9 (ALG9 alpha-1,2-mannosyltransferase)
- SUSD5 (sushi domain containing 5)
- APPBP2 (amyloid beta precursor protein binding protein 2)
- MSL1 (MSL complex subunit 1)
- TNRC6C (trinucleotide repeat containing adaptor 6C)
- LMO4 (LIM domain only 4)
- CCNT2 (cyclin T2)
- ANKFY1 (ankyrin repeat and FYVE domain containing 1)
- ESR1 (estrogen receptor 1)
- GPCPD1 (glycerophosphocholine phosphodiesterase 1)
- PLAGL2 (PLAG1 like zinc finger 2)
- TRPS1 (transcriptional repressor GATA binding 1)
- TAOK1 (TAO kinase 1)
- QKI (QKI, KH domain containing RNA binding)
- CELF2 (CUGBP Elav-like family member 2)
- RBM8A (RNA binding motif protein 8A)
- COL12A1 (collagen type XII alpha 1 chain)

Gene set: hsa-miR-4540
Link: http://www.targetscan.org/cgi-bin/targetscan/vert_70/targetscan.cgi?mirg=hsa-miR-4540
